Phenotype: Nonspherocytic hemolytic anemia
Species: Homo sapiens
Database: Human Phenotype Ontology gene annotations
Identifier: HP:0001930
Synonyms: Nonspherocytic hemolytic anaemia
Parent terms: is a Hemolytic anemia

Genes with this phenotype in their diseases (11):
- ALDOA (aldolase, fructose-bisphosphate A): glycogen storage disease due to aldolase A deficiency (OMIM:611881, 1/1)
- CASK (calcium/calmodulin dependent serine protein kinase): anemia, nonspherocytic hemolytic, due to G6PD deficiency (OMIM:300908)
- G6PD (glucose-6-phosphate dehydrogenase): anemia, nonspherocytic hemolytic, due to G6PD deficiency (OMIM:300908)
- GPI (glucose-6-phosphate isomerase): hemolytic anemia due to glucophosphate isomerase deficiency (OMIM:613470); Hemolytic anemia due to glucophosphate isomerase deficiency (ORPHA:712, frequent)
- HBA1 (hemoglobin subunit alpha 1): Heinz body anemia (OMIM:140700)
- HBA2 (hemoglobin subunit alpha 2): Heinz body anemia (OMIM:140700)
- HBB (hemoglobin subunit beta): Heinz body anemia (OMIM:140700)
- HK1 (hexokinase 1): non-spherocytic hemolytic anemia due to hexokinase deficiency (OMIM:235700, 1/1)
- KCNN4 (potassium calcium-activated channel subfamily N member 4): Dehydrated hereditary stomatocytosis (ORPHA:3202, very frequent)
- PIEZO1 (piezo type mechanosensitive ion channel component 1 (Er blood group)): Dehydrated hereditary stomatocytosis (ORPHA:3202, very frequent)
- SLC4A1 (solute carrier family 4 member 1 (Diego blood group)): Dehydrated hereditary stomatocytosis (ORPHA:3202, very frequent)
